Set: 20220088-SuppTable2b
Species: Homo sapiens
Database: Harmonizome dataset GeneSigDB Published Gene Signatures
Study: PMID:20220088
Link: http://genesigdb.org/genesigdb/signaturedetail.jsp?signatureId=20220088-SuppTable2b
Set type: PubMedID
Association: gene-PubMedID associations by PubMedID of publication reporting gene signature
Measurement: association by data aggregation

Genes (33):
- CCL20 (C-C motif chemokine ligand 20)
- CCL3 (C-C motif chemokine ligand 3)
- CCL5 (C-C motif chemokine ligand 5)
- CCR1 (C-C motif chemokine receptor 1)
- CCR5 (C-C motif chemokine receptor 5)
- CCR6 (C-C motif chemokine receptor 6)
- CD74 (CD74 molecule)
- CSF2 (colony stimulating factor 2)
- CTLA4 (cytotoxic T-lymphocyte associated protein 4)
- CXCL16 (C-X-C motif chemokine ligand 16)
- CXCL8 (C-X-C motif chemokine ligand 8)
- CXCR3 (C-X-C motif chemokine receptor 3)
- FOXP3 (forkhead box P3)
- IFNG (interferon gamma)
- IL10 (interleukin 10)
- IL17A (interleukin 17A)
- IL1A (interleukin 1 alpha)
- IL1B (interleukin 1 beta)
- IL1R1 (interleukin 1 receptor type 1)
- IL1R2 (interleukin 1 receptor type 2)
- IL1RN (interleukin 1 receptor antagonist)
- IL2 (interleukin 2)
- IL22 (interleukin 22)
- IL2RA (interleukin 2 receptor subunit alpha)
- IL3 (interleukin 3)
- IL33R (interleukin 33 receptor)
- IL4 (interleukin 4)
- IL5 (interleukin 5)
- IL6 (interleukin 6)
- SPP1 (secreted phosphoprotein 1)
- TGFB1 (transforming growth factor beta 1)
- TNF (tumor necrosis factor)
- TNFSF11 (TNF superfamily member 11)
